# rRNA (adenine-N1-)-methyltransferase activity

Organism: Dictyostelium discoideum
Source: Gene Ontology annotations
Aspect: molecular function
Evidence codes: IBA biological aspect of ancestor

Catalysis of the reaction: S-adenosyl-L-methionine + adenine(645) in 25S rRNA = S-adenosyl-L-homocysteine + N(1)-methyladenine(645) in 25S rRNA.

Genes annotated directly (1):
- DDB_G0292960 (hypothetical protein): enables, IBA

Identifier: GO:0106142
Parent terms: is a rRNA (adenine) methyltransferase activity
